# Candidiasis, Chronic Mucocutaneous

Organism: Homo sapiens
Source: Enrichr library DisGeNET
Set type: genes associated with a disease
Resource: https://www.disgenet.org

Genes (23):
RFXANK, CLEC7A, NUDT11, IL17A, STAT1, STAT3, IL17RA, CIITA, RFXAP, IL12RB1, CARD9, IL23A, IL22, IFNG, PTPN22, IL17F, EPG5, IL17D, AIRE, IL17RC, TRAF3IP2, RFX5, IL10
